Organism: Sus scrofa
Source: miEAA, miRBase Seed family mature

microRNAs (1):
- ssc-miR-214-3p

microRNA set: CAGCAGG
